Compound: PD229399
Species: Homo sapiens
Database: Probes & Drugs

Targets (7):
- CTDSP1 (CTD small phosphatase 1): biochemical pActivity 5.07
- DDX3X (DEAD-box helicase 3 X-linked): biochemical pActivity 4.28
- HTT (huntingtin): biochemical pActivity 4.8
- KMT2A (lysine methyltransferase 2A): biochemical pActivity 4.9
- MAPT (microtubule associated protein tau): biochemical pActivity 4.55
- MEN1 (menin 1): biochemical pActivity 4.9
- POLB (DNA polymerase beta): biochemical pActivity 4.7
